# autosomal recessive progressive external ophthalmoplegia 1

Organism: Saccharomyces cerevisiae S288C
Source: Alliance of Genome Resources disease annotations
Evidence codes: IEA electronic annotation

A chronic progressive external ophthalmoplegia that has material basis in homozygous or compound heterozygous mutation in the POLG gene on chromosome 15q26.1.

Associated genes (1):
- MIP1 (DNA-directed DNA polymerase gamma MIP1): implicated via orthology, IEA based on POLG (Hsa)

Identifier: DOID:0111522
Synonyms: PEOB1; progressive external ophthalmoplegia with mitochondrial dna deletions, autosomal recessive 1
Parent terms: is a Progressive External Ophthalmoplegia with Mitochondrial DNA Deletions, Autosomal Recessive
